U12-type catalytic step 2 spliceosome
Macaca mulatta, Gene Ontology annotations

A spliceosomal complex that contains the U12, U5 and U6atac snRNPs bound to a splicing intermediate in which the first catalytic cleavage of the 5' splice site has occurred. The precise subunit composition differs significantly from that of the catalytic step 1, or activated, spliceosome, and includes many proteins in addition to those found in the U12, U5 and U6atac snRNPs.

Identifier: GO:0071018
Synonyms: minor catalytic step 2 spliceosome
Parent terms: is a U12-type spliceosomal complex; is a catalytic step 2 spliceosome
Aspect: cellular component
Evidence codes: IBA biological aspect of ancestor; IEA electronic annotation

Genes annotated directly (1):
- RBM48 (RNA binding motif protein 48): part of, IBA; IEA

Genes annotated directly: part of, IEA (32):
SNRNP200 PHF5A PRPF8 RBMX2 GPKOW CDC5L SNRPD2 SNRPD1 SF3B3 SCNM1 CWC27 SRRM1 BUD13 SF3B4 SNRNP40 SF3B2 SNW1 PPIL2 SF3B1 RNF113A PLRG1 CWC15 SNRPG SRRM2 DHX16
CWC22 SF3B6 CRNKL1 ARMC7 EFTUD2 SNRPB SNIP1
